Organism: Schizosaccharomyces pombe
Source: PomBase single-locus phenotype annotations

Genes whose perturbation gives this phenotype (1):
- cbf11 (DNA-binding transcription factor, CBF1/Su(H)/LAG-1 family Cbf11): cbf11(DBM) (amino_acid_mutation, Not assayed or wild type, cell growth assay) PMID:38482739; cbf11delta (deletion, cell growth assay) PMID:19101542; cbf11delta (deletion, cell growth assay) PMID:38482739

Phenotype: increased cell-substrate adhesion
A cell adhesion phenotype observed in the vegetative growth phase of the life cycle in which cells adhere to a substrate more strongly or to a greater extent than normal.
Identifier: FYPO:0001403
Synonyms: increased cell-substrate adhesion during vegetative growth
Parent terms: is a abnormal cell adhesion during vegetative growth
